proximal/distal pattern formation involved in nephron development
Bos taurus, Gene Ontology annotations

The regionalization process in which specific areas of cell differentiation are determined along a proximal/distal axis of a nephron. The proximal/distal axis is defined by a line that runs from the center of the kidney (proximal end) outward (distal end).

Identifier: GO:0072047
Synonyms: proximal-distal pattern formation involved in nephron development; proximal/distal nephron patterning
Parent terms: is a proximal/distal pattern formation; part of nephron development
Child terms with annotated genes: specification of nephron tubule identity (4); proximal/distal pattern formation involved in metanephric nephron development (2)
Aspect: biological process
Evidence codes: IEA electronic annotation

Genes annotated directly (1):
- IRX3 (iroquois homeobox 3): involved in, IEA

Further genes annotated to more specific terms (3):
IRX1, IRX2, OSR1
